Phenotype: decreased angiotensin I-converting enzyme activity
Species: Rattus norvegicus
Database: Rat Genome Database, Mammalian Phenotype annotations
Description: reduced activity of the exopeptidase that catalyses the conversion of angiotensin I to angiotensin II, a potent vasoconstrictor, and is also involved in the inactivation of bradykinin
Identifier: MP:0003185
Synonyms: decreased ACE activity; reduced angiotensin I-converting enzyme activity
Parent terms: is a abnormal angiotensin I-converting enzyme activity

Genes whose perturbation gives this phenotype (1):
- Ace (angiotensin I converting enzyme): PMID:9484988
